tRNA-dihydrouridine47 synthase activity
Caenorhabditis elegans, Gene Ontology annotations

Catalysis of the reaction: a 5,6-dihydrouracil47 in tRNA + NAD(P) = H+ + a uracil47 in tRNA + NAD(P)H.

Identifier: GO:0102265
Parent terms: is a tRNA dihydrouridine synthase activity
Aspect: molecular function
Evidence codes: IEA electronic annotation

Genes annotated directly (1):
- Y37E11B.5 (tRNA-dihydrouridine(47) synthase): enables, IEA
